GO term: synaptic vesicle exocytosis
Species: Mus musculus
Database: Gene Ontology annotations
Description: Fusion of intracellular membrane-bounded vesicles with the pre-synaptic membrane of the neuronal cell resulting in release of neurotransmitter into the synaptic cleft.
Identifier: GO:0016079
Parent terms: is a regulated exocytosis; is a establishment of localization in cell; is a vesicle-mediated transport in synapse; is a signal release from synapse; part of neurotransmitter secretion; part of synaptic vesicle cycle
Child terms with annotated genes: synaptic vesicle priming (23); synaptic vesicle fusion to presynaptic active zone membrane (14); calcium ion-regulated exocytosis of neurotransmitter (13); spontaneous exocytosis of neurotransmitter (2); calcium-dependent activation of synaptic vesicle fusion (16)
Aspect: biological process
Evidence codes: EXP inferred from experiment; IBA biological aspect of ancestor; IDA direct assay; IEA electronic annotation; IMP mutant phenotype; ISO sequence orthology; ISS sequence or structural similarity; TAS traceable author statement

Genes annotated directly (22):
- Cadps (Ca2+-dependent secretion activator): involved in, IEA
- Cadps2 (Ca2+-dependent activator protein for secretion 2): involved in, IEA
- Cplx1 (complexin 1): involved in, IMP PMID:15126625; IBA; ISO; IEA
- Cplx2 (complexin 2): involved in, IBA; ISO; IEA
- Cplx3 (complexin 3): involved in, IMP PMID:15911881; IBA
- Cplx4 (complexin 4): involved in, IBA
- Doc2a (double C2, alpha): involved in, IEA
- Otof (otoferlin): acts upstream of or within, IMP (occurs in cochlear inner hair cell) PMID:25609709 | involved in, EXP (occurs in cochlear hair cell ribbon synapse) PMID:17055430; IDA (occurs in cochlear hair cell ribbon synapse) PMID:17055430; IMP PMID:17055430; IMP (occurs in cochlear hair cell ribbon synapse) PMID:17055430; 1 more
- P2rx7 (purinergic receptor P2X, ligand-gated ion channel, 7): acts upstream of or within, IMP PMID:15713258
- Ppfia3 (protein tyrosine phosphatase, receptor type, f polypeptide (PTPRF), interacting protein (liprin), alpha 3): involved in, IDA (occurs in hippocampal formation) PMID:29439199; IMP (occurs in hippocampal formation) PMID:29439199
- Rab3a (RAB3A, member RAS oncogene family): acts upstream of or within, IMP (occurs in embryo) PMID:11359932; IMP (occurs in diaphragm) PMID:11359932 | involved in, ISS (occurs in hippocampal neuron); IBA; ISO
- Snap25 (synaptosomal-associated protein 25): involved in, IDA (occurs in glutamatergic synapse; occurs in hippocampal formation) PMID:17728451; IMP (occurs in glutamatergic synapse; occurs in hippocampal formation) PMID:17728451; ISO
- Snapin (SNAP-associated protein): acts upstream of or within, ISO PMID:10195194 | involved in, IBA
- Stx1a (syntaxin 1A (brain)): involved in, IDA (occurs in hippocampal formation) PMID:27466336; IMP (occurs in hippocampal formation) PMID:27466336; ISO; IEA
- Stx1b (syntaxin 1B): involved in, IDA (occurs in hippocampal formation) PMID:27466336; IMP (occurs in hippocampal formation) PMID:27466336
- Stx4a (syntaxin 4A (placental)): acts upstream of or within, TAS PMID:12297296
- Syt1 (synaptotagmin I): acts upstream of or within, IMP (occurs in CNS neuron (sensu Vertebrata); occurs in hippocampus) PMID:21040848
- Trim9 (tripartite motif-containing 9): acts upstream of or within, ISO
- Unc13a (unc-13 homolog A): involved in, IDA (occurs in glutamatergic synapse; occurs in hippocampal formation) PMID:10440375; IMP (occurs in glutamatergic synapse; occurs in hippocampal formation) PMID:10440375
- Unc13b (unc-13 homolog B): involved in, IDA (occurs in hippocampal mossy fiber to CA3 synapse) PMID:19700493; IDA (occurs in glutamatergic synapse; occurs in hippocampal formation) PMID:19700493; IMP (occurs in hippocampal mossy fiber to CA3 synapse) PMID:19700493; IMP (occurs in glutamatergic synapse; occurs in hippocampal formation) PMID:19700493
- Unc13c (unc-13 homolog C): involved in, IDA (occurs in parallel fiber to Purkinje cell synapse) PMID:11150314; IMP (occurs in parallel fiber to Purkinje cell synapse) PMID:11150314; IEA
- Vamp2 (vesicle-associated membrane protein 2): acts upstream of or within, IMP PMID:11691998 | involved in, IMP PMID:15475946; ISO

Genes annotated directly: involved in, ISO (4):
Vamp7 Reln Sptbn2 Snca

Shown not to apply (1):
- Syt10 (synaptotagmin X)

Further genes annotated to more specific terms (36):
- Cacna1a (calcium channel, voltage-dependent, P/Q type, alpha 1A subunit)
- Doc2b (double C2, beta)
- Doc2g (double C2, gamma)
- Efr3a (EFR3 homolog A)
- Erc1 (ELKS/RAB6-interacting/CAST family member 1)
- Erc2 (ELKS/RAB6-interacting/CAST family member 2)
- Napa (N-ethylmaleimide sensitive fusion protein attachment protein alpha)
- Prkaca (protein kinase, cAMP dependent, catalytic, alpha)
- Prrt2 (proline-rich transmembrane protein 2)
- Rims1 (regulating synaptic membrane exocytosis 1)
- Rims2 (regulating synaptic membrane exocytosis 2)
- Rims3 (regulating synaptic membrane exocytosis 3)
- Rph3a (rabphilin 3A)
- Rph3al (rabphilin 3A-like (without C2 domains))
- Snap23 (synaptosomal-associated protein 23)
- Snap29 (synaptosomal-associated protein 29)
- Snap47 (synaptosomal-associated protein, 47)
- Stx11 (syntaxin 11)
- Stx19 (syntaxin 19)
- Stx2 (syntaxin 2)
- Stxbp1 (syntaxin binding protein 1)
- Stxbp2 (syntaxin binding protein 2)
- Stxbp3 (syntaxin binding protein 3)
- Sv2a (synaptic vesicle glycoprotein 2a)
- Synj1 (synaptojanin 1)
- Syt10 (synaptotagmin X)
- Syt11 (synaptotagmin XI)
- Syt12 (synaptotagmin XII)
- Syt13 (synaptotagmin XIII)
- Syt2 (synaptotagmin II)
- Syt4 (synaptotagmin IV)
- Syt5 (synaptotagmin V)
- Syt7 (synaptotagmin VII)
- Syt8 (synaptotagmin VIII)
- Syt9 (synaptotagmin IX)
- Vamp1 (vesicle-associated membrane protein 1)
